# chordoid glioma

Organism: Danio rerio
Source: Alliance of Genome Resources disease annotations
Evidence codes: IEA electronic annotation

A high grade glioma that is characterized by the presence of epithelioid cells which express GFAP, and mucinous stroma which contains lymphoplasmacytic infiltrates.

Associated genes (2):
- prkcab (protein kinase C, alpha, b): implicated via orthology, IEA based on PRKCA (Hsa)
- prkcaa (protein kinase C, alpha, a): implicated via orthology, IEA based on PRKCA (Hsa)

Identifier: DOID:3774
Synonyms: chordoid glioma of 3rd ventricle; chordoid glioma of third ventricle; third ventricle chordoid glioma
Parent terms: is a brain glioma; is a cerebral ventricle cancer
